Set: intracellular steroid hormone receptor signaling pathway
Species: Homo sapiens
Database: Harmonizome dataset GO Biological Process Annotations
Description: A series of molecular signals generated as a consequence of a intracellular steroid hormone receptor binding to one of its physiological ligands. (Gene Ontology, GO_0030518)
Link: http://amigo.geneontology.org/amigo/term/GO:0030518
Set type: biological process
Association: gene-biological process associations from curated gene annotations
Measurement: association by literature curation

Genes (70):
CTNNB1 NR3C1 TRIP4 BRCA1 TAF7 EGLN2 MED16 KAT5 CDK7 THRAP3 GRIP1 RHOXF1 MED12 DDX54 NRIP1 SRC TADA3 NKX3-1 DNAJA1 PLPP1 RB1 NCOA4 MED13 UBE3A ESR2
NCOA1 RARA DEFA3 GPER1 PIAS2 AR CALCOCO1 RNF4 FHL2 PMEPA1 ESR1 NCOA6 RNF14 PPARGC1A NCOA3 YWHAH NEDD4 RAN POU4F2 KLF9 FKBP4 RBFOX2 PIAS1 NR1I3 PPARGC1B
CARM1 MED14 MED30 UBR5 DAXX JAK2 TGFB1I1 PHB1 PADI2 SCGB2A1 KDM3A MED17 SAFB MED24 PGR ARID1A MED1 CALR CCNE1 MED4
